delayed sleep phase syndrome
Drosophila melanogaster, Alliance of Genome Resources disease annotations

A sleep disorder characterized by an extreme evening preference, sleep-onset insomnia, and difficulty in awakening at the desired time.

Identifier: DOID:0111141
Synonyms: DSPD
Parent terms: is a advanced sleep phase syndrome
Evidence codes: IEA electronic annotation

Associated genes (1):
- phr6-4 ((6-4)-photolyase): implicated via orthology, IEA based on CRY1 (Hsa)
